# liver benign neoplasm

Organism: Xenopus laevis
Source: Alliance of Genome Resources disease annotations
Evidence codes: IEA electronic annotation

Tumors or cancer of the LIVER.

Associated genes (2):
- tut4.L (terminal uridylyl transferase 4 L homeolog): implicated via orthology, IEA based on TUT4 (Hsa)
- tut4.S (terminal uridylyl transferase 4 S homeolog): implicated via orthology, IEA based on TUT4 (Hsa)

Further genes annotated to more specific terms (4):
hnf1a.L, tsc2.S, tsc2.L, hnf1a.S

Identifier: DOID:916
Synonyms: epithelial hepatic and intrahepatic bile duct neoplasm
Parent terms: is a endocrine organ benign neoplasm; is a hepatobiliary benign neoplasm; is a Liver Neoplasms
Child terms with annotated genes: hepatocellular adenoma (2); hepatic angiomyolipoma (2)
